Gene set: SH2B3
Species: Homo sapiens
Database: Harmonizome dataset Pathway Commons Protein-Protein Interactions
Description: SH2B adaptor protein 3. This gene encodes a member of the SH2B adaptor family of proteins, which are involved in a range of signaling activities by growth factor and cytokine receptors. The encoded protein is a key negative regulator of cytokine signaling and plays a critical role in hematopoiesis. Mutations in this gene have been associated with susceptibility to celiac disease type 13 and susceptibility to insulin-dependent diabetes mellitus. Alternatively spliced transcript variants encoding different isoforms have been found for this gene. [provided by RefSeq, Apr 2014] (NCBI Entrez Gene Database, 10019)
Link: http://www.ncbi.nlm.nih.gov/gene/10019
Set type: interacting protein
Association: protein-protein associations from low-throughput or high-throughput protein-protein interaction data
Measurement: association by data aggregation

Genes (17):
- SOCS3 (suppressor of cytokine signaling 3)
- MET (MET proto-oncogene, receptor tyrosine kinase)
- PLCG1 (phospholipase C gamma 1)
- ELAVL1 (ELAV like RNA binding protein 1)
- EGFR (epidermal growth factor receptor)
- EPOR (erythropoietin receptor)
- EPO (erythropoietin)
- KIT (KIT proto-oncogene, receptor tyrosine kinase)
- LCK (LCK proto-oncogene, Src family tyrosine kinase)
- CD247 (CD247 molecule)
- JAK2 (Janus kinase 2)
- ERBB3 (erb-b2 receptor tyrosine kinase 3)
- ZAP70 (zeta chain of T cell receptor associated protein kinase 70)
- GRB2 (growth factor receptor bound protein 2)
- FLNA (filamin A)
- KITLG (KIT ligand)
- ERBB2 (erb-b2 receptor tyrosine kinase 2)
